peptidyl-serine autophosphorylation (GO:0036289)
Mus musculus, miEAA, GO Annotations indirect mature

microRNAs (28):
- mmu-miR-669f-3p
- mmu-miR-741-3p
- mmu-miR-466f-3p
- mmu-miR-466n-3p
- mmu-miR-466a-3p
- mmu-miR-342-3p
- mmu-miR-466e-3p
- mmu-miR-542-3p
- mmu-miR-704
- mmu-miR-3960
- mmu-miR-669m-3p
- mmu-miR-9-5p
- mmu-miR-669c-3p
- mmu-miR-377-3p
- mmu-miR-672-3p
- mmu-miR-362-5p
- mmu-miR-297b-3p
- mmu-miR-340-5p
- mmu-miR-124-3p
- mmu-miR-466d-3p
- mmu-miR-467g
- mmu-miR-3086-3p
- mmu-miR-421-5p
- mmu-miR-155-5p
- mmu-miR-466f-5p
- mmu-miR-466q
- mmu-miR-3100-3p
- mmu-miR-467f
